# IRX6 (iroquois homeobox 6)

Organism: Homo sapiens
Source: ChEA3 tissue library, breast
Content: genes co-expressed with the factor in samples of this tissue

Co-expressed genes (300):
PLIN1, GYG2, DGAT2, LEP, AQP7, HSPB7, C14orf180, KCNIP2, DHDDS, HEPN1, FHL1, TRARG1, CIDEA, AOC3, EGFL6, ITGA7, GPD1, LPL, CIDEC, AQP7P2, CES1, TMEM37, AQP7P1, GDPD5, PKDCC,
SNTA1, ASPNAT, AIFM2, AGPAT2, SLC29A4, HSPB6, CEBPA, MRAP, NPR1, SORBS1, CDO1, RARRES2, RDH5, LIPE, PALM, PFKFB1, SLC7A10, CCDC69, PALM2AKAP2, MLXIPL, PLIN4, CASP14, GPAM, EBF3, RETSAT,
ACADS, MAP7D1, KRT38, ALDH2, ITSN1, ANGPTL8, SLC19A3, EBF1, ITIH5, FABP4, KANK3, TNS1, PLAAT5, GPX3, CHRDL1, CNTFR, PTH1R, SEMA3G, DTX1, ACVR1C, CD300LG, CTIF, KLHL31, PNPLA2, ACACB,
HSPB2-C11orf52, ADIPOQ, NLRX1, BOK, CCM2L, PLXNA4, CCDC3, VEGFB, PC, DEFB132, OLFM2, SCN4A, TRDN, GPIHBP1, CAT, DPT, PTPRS, TCF15, SIK2, CFD, PPP1R1A, ADRA2A, PALMD, MRAS, ALDH1L1,
SYNPO, PCOLCE2, RP1-302G2.5, CD36, RHOXF1, TEK, AL513122.2, COX7A1, CES1P1, MGLL, HSPA12B, TBX15, EPHX1, PCDH12, MCAM, PLEKHG6, RAPGEF3, CRYAB, ROBO4, PDE2A, FAH, ACSS2, PDZD2, ECM2, EPB41L1,
BTNL9, RP5-1052I5.2, LGALS12, GPR146, MRPL42P4, HECTD3, ATP1A2, HSPB2, AC002985.3, FAM149A, DHRS7C, GPX4, MYOM1, LYNX1, TNNT3, NATD1, FZD4, SCRN2, PNMA8B, CTD-2026G22.1, SLN, ALPK3, CPNE2, SBK3, MTARC1,
PLPP7, C1QTNF1, MYL2, GPT2, LINC03040, SLC7A4, PPP1R14A, SEL1L2, ARHGEF40, ZNF423, TLN2, PRR5, NOTCH4, PHLDB1, MYF6, PEPD, SCN4B, CD81, PDE8B, FMO2, DHRS11, RASIP1, GDF10, CDH5, THRSP,
RBP4, ARHGEF15, AFAP1L1, SNCG, C2CD2, LIMS2, HSPG2, PLAC9, LANCL2, ANGPTL2, TRIM63, TNN, DCLRE1CP1, MOCS1, ZBTB47, ASIP, CYB5R3, ASPH, ART5, MAGEA2, AC255361.1, ZNF219, LRP1, ARHGEF6, VWF,
MMP27, RASD1, TIE1, RNPEPL1, DAAM2, MYOT, SOBP, ELMOD3, PEMT, PRKAR2B, S1PR1, DEPP1, ANXA11, LILRB5, EHD2, PPARG, CATSPER3, ERICH5, ADCY4, TNS2, EGFL7, RP5-874C20.8, CYYR1, RP4-725G10.4, FNDC4,
KDR, CPM, SERPINF1, PDK2, TCN2, FGF16, SOX17, PLAAT3, TEF, ADH1B, ECHDC3, SLC6A2, TMEM38A, EBF2, GJA4, CLDN5, CRHBP, GLYAT, TNMD, ZNF833P, MLLT1, SIGLEC1, CYGB, MEOX1, PTPRB,
LDB2, MYO1C, ZKSCAN8P1, ETFDH, DBX2, NYNRIN, STAT5A, GSN, SPTBN1, LRP3, AMPD1, CACNA2D1, ZDHHC1, CAMK1, SLC67A1-AS, TFE3, CTD-2135J3.4, TBC1D16, SLC1A6, FES, CTD-2528L19.4, PROK1, TNNI1, CCDC178, GPR34,
NOTCH3, TOMM20L, DDR2, TRIM8, ABCD2, C1orf115, DLL4, LHPP, HPGDS, GPRC5B, RP11-23J9.7, ECH1, ACSL1, CYS1, KLB, DGAT1, RAMP2, SEC61G, CLEC14A, FCN3, DIPK2B, S100B, DHRS12, PEX14, FBXL5
